Organism: Homo sapiens
Source: Harmonizome dataset Klijn et al., Nat. Biotechnol., 2015 Cell Line Gene Expression Profiles
Set type: cell line
Association: gene-cell line associations by differential expression of gene across cell lines
Measurement: gene expression by RNA-seq

High expression (985):
ELOB, GMDS, BRME1, KHK, GLS2, RETSAT, RTKN, SMPDL3B, MIR4315-2, ERV3-1, THSD1P1, SERPINE3, ENO1-AS1, HSD11B2, MIR4754, TSLIG3C, TMEM253, STRA13, MED18, TMEM45B, CCT7, LRRC45, SLC12A9, TRABD2A, PPP1R36,
SPR, ANTKMT, DHRS4L1, DHDH, ABCA17P, FERMT1, EPHB4, HNRNPA1L2, LSM11, ADAP1, HEATR3, CYP2S1, EHBP1, LOC100131373, ATP2C2, AP1S1, EIPR1, PPM1G, GCAT, HSPH1, NOX1, PCNA-AS1, ARID3C, H1-0, DHRS1,
GSAP, PCBP1-AS1, CES2, CKLF-CMTM1, CKLF, MGST2, FYRD1, MIR1229, LOC100288846, RPSAP9, BRI3BP, PSMD8, CANT1, EEPD1, SIRT6, PCNA, ANKEF1, LYRM1, ZSWIM5, HMOX2, LMBR1, E2F6, RPS6KA1, VRK2, ETV7,
OGFRP1, TNFRSF1B, NOMO3, ADCY3, TMC7, GPD1, RAB10, PLEKHG4, RBBP9, ENTPD6, SULT2B1, FDXR, RFC2, CAPNS1, POLE4, NEB, SHPK, AVL9, LOC100132215, EPHB2, ACTR5, KCNQ1, PDIA6, SIVA1, BCL7C,
CIAO2B, AUP1, ASPSCR1, GLG1, EIF2B2, QNG1, LONP2, DDB2, ZNF468, SOX9, ACOT11, LRCH1, FOXRED2, LOC100293044, TST, AKAP1, PLEK2, DUSP18, ASL, CTNNB1, LOC100128979, DCUN1D3, PLLP, PAQR4, BCL6B,
FAM47E, ATP1B1, ACE, TMEM147, ZNF219, MMP15, ADSS1, NT5C1B, TSEN54, RCC1, SLC10A5, RPS19, HSD3B7, HPDL, LGALS3, SELENOI, CEP170B, HSPA4L, ZDHHC3, TCF20, MARVELD3, TNFRSF11A, SLC5A6, POLR2I, ACSL5,
LOC730081, COA1, SPATA6L, ETHE1, VASP, TP53TG1, MYO15B, ZNF575, CYP3A7, INTS15, ZBED1, H3-5, SDC1, CD99P1, TEN1, MIR4695, SLX1A, SUGT1, DQX1, SMYD5, TMSB10, VDR, RNF157, TLDC2, PRODH,
SELENOW, ABHD2, TGOLN2, AKR7A3, ALG1, KALRN, MIR4315-1, DCTN1-AS1, NUBPL, DCTPP1, RNF19B, CIMIP2B, ASPRV1, SDHAF1, HDAC1, CEMIP, SNORA23, BBS2, CC2D2B, PRSS36, MIR762, SH3YL1, KCTD5, TSC22D1, AGMAT,
RAB11FIP3, LRIG1, LBX2, GPHN, PHB1, TRAF7, FAM151A, GMCL1, DDOST, RNF157-AS1, ZNF668, PDPK1, AHCY, ALDH4A1, SPRED2, PEX11G, ADGRF3, TMX4, MRPS34, INPP1, EIF3K, PHETA1, ADCK2, TBX6, FANCL,
NUDC, MRPL19, BAIAP2L2, LYPLA2, TM7SF3, CAMKMT, GPI, ABCD4, RNU2-1, RNU2-2, POM121C, LGALS4, PCSK7, SRSF10, DTX2P1-UPK3BP1-PMS2P11, RHPN2, COX4I1, SLC35A3, POLR1A, ZNF841, LSR, DUS1L, AMN, RNF103-CHMP3, MYORG,
NTHL1, AGPAT2, STEAP1, CLDN12, RDH13, IRF3, ATG16L1, ENC1, ATRAID, PDCD5, SYNGR3, SDCBP2, DGAT1, DHRS4-AS1, MIR3618, CAPN15, TTC5, NEK3, TEP1, SNORC, BCL2L12, MLXIPL, ALDH16A1, MIR3615, SRRM2-AS1,
CLCN5, NOXO1, ATP6V1C2, ITPKA, CHDH, PPP4C, DUSP11, CHMP3, TEX261, FABP6, MIPEPP3, CTU2, IL17D, BUD23, PIGG, MCRIP2, ATAD3B, RALA, ZNF205-AS1, GATM, KATNBL1P6, PDIA4, PNP, GAD1, HSPBP1,
TNFRSF10A, MYH15, AKR7L, PDCD2L, FAM53A, MIR93, TTC39A, WRAP73, GPN1, ZMYND12, ARHGAP12, IL23A, RAB20, RMRP, TACR2, SMAGP, EFNA2, TM9SF2, BOLA2B, LOC100287808, LPAR2, KCNQ1OT1, KIAA2013, RNA28S5, USP7,
ZNF321P, POLD2, PGAP6, CCDC126, CCDC78, SEZ6L2, SAMD13, ZNF30, SNORA50A, SPTBN1, STN1, URGCP, ABCA15P, ZNF815P, MPHOSPH10, TMEM248, LOC100506469, SUCLG1, GRTP1, NOSTRIN, SNORD125, BZW2, EPHB3, MIR3653, DOK4,
NEK4, LINC00526, EIF3IP1, TMEM54, RPPH1, BTNL9, SLC1A1, NME2, CNBD2, TNFRSF10A-DT, MYH14, MAP3K1, DECR2, UNC5CL, ITPK1, LRRC75A, EML4, ZNF573, PAK1, CYP3A5, ANXA4, PRDM10-DT, PRDM11, PTRHD1, ACAA1,
PTCD3, TYW1, NOMO1, ZFR2, PRXL2B, POR, H2AC12, ATP1A1, AKT1, LCLAT1, LOC285074, CRLS1, TMEM260, LOC100630918, C1GALT1, THOC3, TASP1, AQP11, SDHAF3, SPINT2, GTF3A, ZNF318, MGAT4B, FUT2, AQP1,
VMO1, KRT8, BACE2, SLC66A2, GPX2, DHRS11, DPY19L1, ATP5MF, EPCAM, SLC39A14, ZNF320, PRKAR2A, FAT1, MTMR11, RNF43, MANSC1, CENPS-CORT, MPG, RNF32, ZNF816-ZNF321P, ZDHHC1, HNRNPLL, GPR35, GALE, PDF,
LOC113230, CNDP2, NME1-NME2, MIP, S100A14, DGAT2, ZNF28, AHSA1, PPM1D, BBC3, COX6B1, MBLAC1, MFSD2A, LBX2-AS1, LOC100289092, LTBP1, TMEM62, RRM2B, ZCWPW1, LRFN3, IL4R, CENPS, ATP7B, TRIOBP, LPAR5,
PCBP1, ITGB4, NAA30, GRIN2C, FN3KRP, FHIP1B, USP39, MIR4653, ZNRF3, SERTAD1, BRF1, SNORA53, PBX4, RFK, TMEM74B, MIR3605, RPL18, HIBCH, GLCE, FCGRT, TMX1, CCDC51, ZNF593, LRIG3, ACTR2,
PLXNB2, DDRGK1, ACOX1, TRIM47, LGALSL, PPP5C, ZNF703, PTMA, ETV2, ST3GAL2, UBE2I, ATAD3A, CENPO, SNORD86, RN7SK, ELOVL1, SLC2A8, MST1P2, MRPL27, SIDT1, CHMP1A, ADAT1, DUSP6, CENPV, AHCYL2,
TNFSF4, LOC100506325, VILL, LRPAP1, PLEKHM1P1, CDH3, DHRSX, ANO1, RTCB, SCARNA2, APMAP, NGEF, LGALS9, SMG1P1, SIAE, STEAP2, OCIAD2, BORCS5, HP11026, B4GALT6, FBXW5, MKRN2OS, ANKMY2, ZNF585A, COL17A1,
RAB15, CLDN4, MOB1A, MIF4GD, TMEM170A, AXIN1, SMARCD2, KIF16B, TPM3P9, SIPA1L3, COXFA4, CYB5B, ATP5MF-PTCD1, PYCARD-AS1, SYPL1, EIF3I, GALR2, ZDHHC20, B3GALT6, ZNF443, ZNF205, SLC35E4, RPS29, MSH2, SANBR,
ELMOD3, PYCARD, LPCAT3, MDH2, RHOU, BAX, MIPEP, PHC2, SPATA33, ASAH2B, SLX1A-SULT1A3, EXOC6, H4C3, TTC31, LMTK1, DCTD, ARHGEF16, SPDYE1, DSG2, TNFRSF10D, ZSCAN5B, C2orf72, MRPS12, FAS, TTC39B,
LOC100507053, NCR3LG1, EEF2K, SLC67A1, TTC38, SLC35D2, LOC100131691, LLGL2, PRAG1, FBXL19, LOC100506207, B3GNT2, DTD2, SPATA13, PACS2, TFDP1, ZNF524, THEM6, ZNF460, PAQR8, ZNHIT1, CMTM1, SERPINB6, ADD3-AS1, AACS,
AEN, ALDH3A2, PANK1, ZNF616, DCXR, NDUFAB1, TMEM238, RAD18, ZC3H18, CRACD, LOC401127, AGFG2, LNX1, ALDOA, ARRDC3-AS1, CLN3, PRDM12, HNRNPF, HESX1, ZNF799, DHRS7, H3-3B, PLCD3, PCP2, FUCA1,
GCHFR, TMEM191A, SERPINB8, RPLP0P2, RAD9B, MEIG1, PPFIBP2, LOC100132352, ITGAM, C9orf43, PRR15L, C9orf152, NHERF1, SYCE2, CTSC, NDUFB2-AS1, KIF5B, NDUFB2, MIR106B, PITX1, EFCAB14, SHBG, BCL2L15, PI4K2B, LRP3,
XPNPEP1, TEN1-CDK3, CHMP2B, DNAH6, MMEL1, C1orf53, EMC8, GON7, APLN, IMMT, NOMO2, NFE2L3, SYNGR2, TTLL13, RPS5, GCGR, PKMYT1, MGC15705, ZNF432, SPAST, TOR2A, ATL2, S100A6, RAB5IF, ST7-AS1,
ACTR3B, ATP2A1, NDRG2, BAG1, UBXN2A, CLCN3, MRPL35, HAGHL, STPG4, EFCAB14-AS1, TTC16, LOC729162, MIR4641, EPB41L4B, GLB1L2, PIWIL4, TGIF2-RAB5IF, ZNF117, C2orf68, BRD7, LAD1, PCYOX1, SERPINB1, RNF103, LNX2,
RPL12, DLEC1, ABCC11, ATP1A1-AS1, SMG1P5, MICOS10-NBL1, SLX4IP, GLTPD2, ZDHHC4, ZNF571, PLEKHG3, BCL7B, H3C2, CDC42EP4, CCT6A3P, IL15, HNRNPR, NBL1, SLC38A9, TBCB, RRM2, PERP, TLE6, RAB40B, DDC,
CALM1, PLPP2, HSPA6, SLCO4A1, FKBP1A-SDCBP2, CBFB, SRC, TOP1P1, MFHAS1, MLEC, DPY19L1P1, ABCC1, ETV4, TRIM35, ACYP2, H1-4, RMDN2, HEXB, FAM222A, SNORA71E, SPON2, ATP8B1, MIR4469, PAXIP1, GTF3C2-AS1,
RAB40C, PRKCZ, PTPRB, HPCA, ZAN, CRYBG2, MST1R, GFPT1, CNNM3, HR, STIM2, PSMD7, MVP, TIGAR, TRIM24, TRAPPC2B, MYO5B, CDK13, FRRS1, TTYH3, P4HTM, RALGAPA2, ZNF888, ADD3, CNIH1,
SUPT3H, CHMP4A, LOC100505666, RAP2A, LOC100128077, HNRNPA3P1, ZNF746, PRDM1, ADCK5, DDX11-AS1, TIGD4, GSTO2, PKP4, NSMCE4A, RBM42, SLC39A5, NBPF1, NFKBIB, CNFN, LINC00265, ACTR3C, KCMF1, PPID, LOC100093631, TMEM53,
ANG, MORC4, EPB41L2, ZNF544, ZNF211, CPT2, REM2, NDE1, HIRA, KLF3-AS1, MIR4707, EFNA4, ACADS, ADI1, LGMN, SLC27A5, AOX2P, SACK1E, TSPO, TCF7, SUCLA2, EEF1B2, DTX2, ABAT, ARMC5,
GNPNAT1, GALM, TGFBR2, SMPD3, PROCR, CASP6, NRL, POGLUT3, VKORC1L1, SMIM45, HKDC1, NOTUM, MARCKSL1, FUT2BP, THAP11, SLC9A1, LOC100132272, FAAP24, TAOK2, SAPCD2, FUT4, HSP90AA4P, AXIN2, AKT1S1, SCD5,
KIF9, FAAH, ICA1, STAP2, PIK3C2B, PIGQ, SLC37A1, ECI1, ERO1A, URI1, PEX1, LOC400099, TPT1, DEXI, FOXP4, VIL1, DNAJC15, C16orf95, SLC35C1, CST3, LOC100505564, ATP5IF1, UBA2, TMC6, NME1,
ACP6, GINS3, ARL4A, IGFALS, SHB, MYB, TNFSF9, VHL, UBB, ZNF600, C10orf143, FRMD5, CLIP2, PLOD3, LOC100131655, PTPN12, MAP7, ZMYND15, NAGPA-AS1, EVPL, SEMA4B, TMC5, RRN3P3, VTI1A, STK40,
PKP3, NCAPG2, TMEM63A, ESYT2, MPDU1, KLLN, DNAH3, KDELR1, WDR45B, TOB1, USF2, KRT18, MON1A, SNORD15B, FA2H, STAT5A, SLC18B1, PPM1H, RNASE4, PRPSAP1, CLEC16A, HAUS2, TXNL4B, MALSU1, ZNF529,
RCC1L, PRSS27, ZFPM1, ITGA6, CLN6, PSEN1, ETAA1, NOSIP, PREB, NUDT19, ZNF774, NODAL, SIK2, ZNRF1, ZSCAN5A, ST14, CD320, PSMG4, ITFG1, SLC16A13, CADPS2, PLEKHJ1, GINS2, TRAP1, RABEP2,
CCDC148, ICMT, SLC35B1, YIF1B, CDC42, MIR4263, ARHGAP27, TLNRD1, P4HB, RFC3, ARHGEF3, SLCO4A1-AS1, LYPD3, CIMAP1B, CEACAM1, FBXO33, ZNF578, FANCC, ABLIM2, RFX2, ABCC2, GPR157, CCNI2, SEPTIN8, KAZALD1,
FOS, MAPK3, LOC344967, LOC100130746, ITGB7, ARHGEF10L, LOC401068, ZNF267, CPSF4, INTS2

Genes (604):
MMGT1, ZBTB40, ACADM, ZNF268, WDR26, LPCAT1, SACS, NFU1, PARK7, TRIB3, POMT1, PALS2, ABHD15, SNX1, ST3GAL4, KDM3B, SNAPIN, NIN, FNBP1, MT-TG, GSEC, ASNS, FBXL2, MT-TH, PAOX,
CNST, HSD17B12, APOOL, SATL1, MGA, KCNMB3, TMUB2, TTC14, SLC9A6, ATP6V0E2, TPST1, TAF2, VEGFB, FBXO44, ARHGEF26, NT5C3B, NATD1, UBAP2L, AMER1, MLYCD, TP53I13, AZIN2, FAM117A, APH1B, PBDC1,
SLC9A3-OT1, ZNF480, DUSP5, MT-TR, TOR1AIP2, ITM2C, HYLS1, ZNF274, TUG1, CPLANE1, RAB12, KIAA1586, ARL6IP1, PLEKHF1, TBC1D9, ZMAT2, ERFE, ACCS, SLC39A8, LYRM2, ANXA2R, TRIM23, GTPBP2, FLACC1, ARHGEF17,
PODXL, GPR153, PPP3CB, GABARAPL1, NBPF3, PAK2, GID4, CEP85L, CSTF3, DTD1, FBXO6, NPHP3, THAP9-AS1, NKIRAS2, MAPK12, SLC9A3, TMEM117, MEF2D, ASPM, ZBTB47, NDUFB5, SNTA1, SCG5, ZNF22-AS1, ELOVL5,
SOAT1, ZNF141, LRFN1, MAP4K2, FBXO2, WHRN, TACC1, KDM4D, EZH1, SLC25A36, ATP1A3, COPA, ORAI2, ANKAR, ATF7, LOC100288152, ERO1B, PRRT3, ZNF22, ABCA11P, NHLH1, ERCC3, SH2B2, PCOLCE, NEURL1B,
KLB, COQ5, IRS2, HACD1, CIRSR, LARP4, BRD3OS, RIMOC1, ZFX, KBTBD7, LAPTM4B, ZBTB22, MYO5A, MT-ATP8, CCDC154, ADCY10P1, RAB24, GBA1, MAPK14, MALAT1, KIAA1614, RUFY2, RABGGTB, AKAP8L, APLP1,
TFB2M, ANKRD44, SEC62, MSTO1, UQCC1, RNR2, DPY19L2P2, SPDL1, GAS2L3, NPTXR, PHIP, RRP15, ARMCX6, MT-ATP6, ZBTB6, AMMECR1L, TMEM131L, ARMCX3, OSGEPL1, TOMM22, LOC100287290, ZDHHC17, GNE, SLC36A4, SUPT4H1,
RTL8C, MED12L, LOC286367, UBE2E2, BRD8, PCLO, RSRC2, NUDT16, CERCAM, TBKBP1, FADS1, PFN2, MRI1, TMEM120B, ZNF546, ORMDL2, PNPLA3, MAP3K2, MATN2, ZCRB1, OGA, ALKBH3, FAM219B, MIR1915HG, LOC646903,
CFD, EMC2, SLC35B2, NPR1, PKIG, FTCD, PPP1R10, ATXN2, SNX24, NVL, PLEKHO1, ZNF175, MPI, CFAP126, TRAFD1, FBXO41, ZKSCAN4, KCTD12, FAF1, NKX3-1, TOMM20, ZC3H10, KRABD3, NDUFV3, WDR5B,
SLC29A4, NME4, LARP6, IQCJ-SCHIP1, ZNF766, TMEM192, FBXO43, RB1CC1, ASPNAT, SCHIP1, MLF1, MAP6D1, C11orf68, HERC2P10, SEC14L1P1, CBX5, GIT2, ZNF75A, HDAC5, CFL2, CLK1, VPS52, NICOL1, PRAF2, FAM171A2,
DENND5A, QKI, SDHAP3, TLCD5, ZNF106, DAZAP2, CDK20, ABL2, MORF4L1, LOC153684, DNAJC14, NDUFAF3, PLOD2, TTC17, SEMA7A, ERICH6, MYH10, NCBP2, PARD6G, TROAP, ADAMTS7, NUAK1, TSC1, ST6GALNAC6, TAF9B,
BCAS4, CYB5R1, CENPQ, ZC3H12C, BCL2L13, TMEM9, BOC, ZNF740, LOC100507554, SAMD8, DNAJC13, ANO7, LOC100049716, MSRA, MTMR9, BEND3P3, PRKAR2B, ELK4, CASC3, PLCD4, VAV2, KLHL41, CCDC74A, PBXIP1, CHFR,
CARD14, REEP2, UBE2A, ERRFI1, COPB2, RCOR2, VIRMA, FAM53C, LTBP3, HERC5, ZNF610, NLGN2, TMEM121, ECI2, LARS1, LRP12, SCAND2P, AQP6, TEX56P, TMEM150C, SHISA4, LOC100507487, ANKDD1A, GOLGA8B, PFDN6,
RRAGD, IMPDH1, MIR3198-2, SRGAP2, MDC1, GSDME, RPRD1A, GPSM1, IFT80, HEBP1, CIBAR1, LOC283887, MT-TK, KIF18A, KIF14, SLC46A3, PABPC1L, PRPF3, RASD2, ICE1, FXR1, TANC2, CHN1, SIRPA, MSS51,
AXDND1, PMP22, NUFIP2, KLHDC9, PEX19, TTN, CSRP2, GBA1LP, ATM, OTUD6B-AS1, MXRA7, GAPVD1, UBE2Q2, NIT1, COPB1, ZFTA, ZFAT, SKIC2, PARD6G-AS1, PRXL2A, GATAD2B, SEMA6C, TMEM44-AS1, PEAR1, LOC100506282,
DBN1, MTX3, FAM168B, NEU1, KIF20A, CGNL1, ARL4D, BBS1, ZSCAN26, HERC4, EGF, INE2, ADCY5, HBP1, RAB41, UNG, SPRYD4, DLX1, NSRP1, PHF1, GFOD3P, HDAC6, TUT4, ZFPL1, RHOQ,
CETN2, ZNF614, SRSF11, RCOR3, MRPL24, GAMT, PRPF38B, PIN4, RHOF, RIT1, PDZD11, IPO7, PYROXD1, DDHD2, BICD2, MSTO2P, GPM6B, MECP2, TMEM181, NAXE, DNAJB4, ZER1, POLN, WNT9A, PLD3,
FAM184A, AGPAT4, RNF19A, ZNF148, PANX2, GNL1, TOR1A, ERGIC2, BBS5, BBX, CEP70, MT-TW, TATDN1, HARS2, HCLS1, ANKRD13C, SLC6A8, LOC100652999, CGGBP1, NUP214, ASAP3, ZSWIM8-AS1, HCG25, CREB1, CHIC1,
FOXO3, ORC3, TRMT10C, HCN2, VBP1, VPS45, NETO2, PRKACB, PNPLA2, PRR34-AS1, ZNF512B, PKN3, NUCKS1, ZXDC, ZBED11, DIDO1, IFT122, NBDY, PJVK, RNF111, FAH, SGCE, MT-TV, FGFR1, PLEKHG2,
DHTKD1, TRIM17, PYGL, GLIPR2, NRSN2, TTC7B, ZBED5, PLAAT4, DCUN1D4, AIF1L, TRPC1, BRD9, GOLGA2P5, SLC26A4, RNF214, THEMIS2, CA5B, LCAT, ZSWIM8, GBF1, BNIP3, TCEAL4, AKR1B1, FKBP2, PRKDC,
COQ10A, PACS1, ZCCHC24, BNIP2, ARHGEF39, ATF7IP, ULK1, ZDBF2, TAF10, SP140, METTL1, ANGEL2, NPHP3-ACAD11, NEIL3, GOLGA8A, PROS1, RASA4B, CNOT4, MT-ND4L, NUF2, TSNAX, DNAJC4, UBE2W, ASXL1, GON4L,
FERMT2, COX6C, IARS1, ZNF281, AP1M1, PDHB, ICAM5, TCEAL3, ZNF76, PTPN13, PHC3, PHF12, TRAF1, RFLNB, SLC25A27, OGT, STOM, MBD4, MAPK8IP1, HUWE1, NBEA, GAS5, ASH1L, CIAO1, OTUD4,
MT-TT, AFDN, KANSL3, LOC100510710, PWP1, RPAP1, MFSD8, KLHDC8B, TRIM52-AS1, SF3B4, EIF1, OSBPL6, BIRC2, CMTR1, FERRY3, WWTR1, SLC26A11, ZNF623, ANAPC7, WTAP, SLC33A1, PRC1-AS1, RETREG2, TUBGCP5, NCKAP5L,
UBE3B, ATP6V1H, PYGO2, TBC1D15, EGFL7, GNAO1, UBXN7, KLHL10, FMR1, HSD17B7, APBB1, TLCD1, CTSL, SNHG32, TYW2, DRD4, ZIC2, CSDE1, ENO4, TMOD1, ZFR, MTRNR2L8, RAB30-DT, SLC12A4, DNAPTP3,
NELFE, MIR4742, PPOX, CDK12

Set: SNU-719
cell line derived from stomach (Cancer Cell Line Encyclopedia)
